Organism: Mus musculus
Source: Gene Ontology annotations
Aspect: biological process
Evidence codes: IMP mutant phenotype

Genes annotated directly (1):
- Cd160 (CD160 antigen): involved in, IMP PMID:25711213

Further genes annotated to more specific terms (7):
Pvr Klrk1 Il12b Il12a Nectin2 Crtam Cd226

GO term: positive regulation of natural killer cell mediated immune response to tumor cell
Any process that activates or increases the frequency, rate, or extent of natural killer cell mediated immune response to a tumor cell.
Identifier: GO:0002857
Synonyms: up regulation of natural killer cell mediated immune response to tumor cell; up-regulation of natural killer cell mediated immune response to tumor cell; upregulation of natural killer cell mediated immune response to tumor cell
Parent terms: is a positive regulation of natural killer cell mediated immunity; is a positive regulation of immune response to tumor cell; is a regulation of natural killer cell mediated immune response to tumor cell
Regulates: positively regulates natural killer cell mediated immune response to tumor cell
Child terms with annotated genes: positive regulation of natural killer cell mediated cytotoxicity directed against tumor cell target (7)
